PMC5705614 F1
Homo sapiens, Enrichr library PFOCR Pathways 2023

Study: PMC5705614
Set type: genes read from a pathway figure of a published paper
Resource: https://pfocr.wikipathways.org/

Genes (13):
MAP4K4, MOB1A, MAP4K2, LATS2, CDK1, SAV1, LATS1, MAP4K3, MST1, TAFAZZIN, MOB1B, MAP4K1, VGLL4
